Organism: Homo sapiens
Source: Harmonizome dataset GO Biological Process Annotations 2015
Set type: biological process

Genes (59):
- LAMTOR1 (late endosomal/lysosomal adaptor, MAPK and MTOR activator 1)
- NCOR1 (nuclear receptor corepressor 1)
- APOE (apolipoprotein E)
- EPHX2 (epoxide hydrolase 2)
- NR5A2 (nuclear receptor subfamily 5 group A member 2)
- CD24 (CD24 molecule)
- MYLIP (myosin regulatory light chain interacting protein)
- ABCG8 (ATP binding cassette subfamily G member 8)
- DGAT2 (diacylglycerol O-acyltransferase 2)
- MALL (mal, T cell differentiation protein like)
- APOA5 (apolipoprotein A5)
- PLA2G10 (phospholipase A2 group X)
- APOC2 (apolipoprotein C2)
- MIA2 (MIA SH3 domain ER export factor 2)
- APOA1 (apolipoprotein A1)
- SOAT2 (sterol O-acyltransferase 2)
- GPIHBP1 (glycosylphosphatidylinositol anchored high density lipoprotein binding protein 1)
- ACSM3 (acyl-CoA synthetase medium chain family member 3)
- PLA2G12B (phospholipase A2 group XIIB)
- LDLRAP1 (low density lipoprotein receptor adaptor protein 1)
- FABP3 (fatty acid binding protein 3)
- PLSCR3 (phospholipid scramblase 3)
- EHD1 (EH domain containing 1)
- LIPG (lipase G, endothelial type)
- NPC1 (NPC intracellular cholesterol transporter 1)
- LDLR (low density lipoprotein receptor)
- LIPC (lipase C, hepatic type)
- APOB (apolipoprotein B)
- LCAT (lecithin-cholesterol acyltransferase)
- SIRT1 (sirtuin 1)
- NPC2 (NPC intracellular cholesterol transporter 2)
- FABP4 (fatty acid binding protein 4)
- HPN (hepsin)
- NPC1L1 (NPC1 like intracellular cholesterol transporter 1)
- TMEM97 (transmembrane protein 97)
- APOM (apolipoprotein M)
- LRP5 (LDL receptor related protein 5)
- ANGPTL3 (angiopoietin like 3)
- PEX2 (peroxisomal biogenesis factor 2)
- SOAT1 (sterol O-acyltransferase 1)
- APOC3 (apolipoprotein C3)
- ABCG5 (ATP binding cassette subfamily G member 5)
- CAV3 (caveolin 3)
- SCARB1 (scavenger receptor class B member 1)
- G6PC1 (glucose-6-phosphatase catalytic subunit 1)
- PCSK9 (proprotein convertase subtilisin/kexin type 9)
- XBP1 (X-box binding protein 1)
- AKR1C1 (aldo-keto reductase family 1 member C1)
- ABCA1 (ATP binding cassette subfamily A member 1)
- CETP (cholesteryl ester transfer protein)
- CAV1 (caveolin 1)
- CYP7A1 (cytochrome P450 family 7 subfamily A member 1)
- ABCG1 (ATP binding cassette subfamily G member 1)
- ABCA2 (ATP binding cassette subfamily A member 2)
- APOA2 (apolipoprotein A2)
- DISP3 (dispatched RND transporter family member 3)
- NR1H2 (nuclear receptor subfamily 1 group H member 2)
- NR1H3 (nuclear receptor subfamily 1 group H member 3)
- ACSM1 (acyl-CoA synthetase medium chain family member 1)

Set: cholesterol homeostasis
Any process involved in the maintenance of an internal steady state of cholesterol within an organism or cell. (Gene Ontology, GO_0042632)
Link: http://amigo.geneontology.org/amigo/term/GO:0042632
